Pathway: etoposide pharmacokinetics pathway
Species: Rattus norvegicus
Database: Rat Genome Database Pathway Ontology annotations
Description: The pathway of processing - absorption, distribution, metabolism or elimination - of etoposide. Genetic variations can result in changes in the availability of the drug.
Identifier: PW:0002345
Parent terms: is a etoposide drug pathway
Evidence codes: ISO sequence orthology

Genes annotated directly: ISO from SMPDB (20):
Hsp90b1, Cyp3a9, Dnajb11, Pdia6, Pdia4, Hspa5, Erp29, Sdf2l1, Ppib, Hyou1, Top2b, Pdia2, Mpo, Cyp3a2, Top2a, Ptgs1, Abcc3, Abcb1a, Ptgs2, Ugt1a1
